Organism: Staphylococcus aureus USA300
Source: iModulonDB, dataset staph_precise165
Method: independent component analysis of an RNA expression compendium
Expression variance explained: 2.58%

Member genes:
- USA300HOU_RS04450: hypothetical protein
- USA300HOU_RS04465: hypothetical protein
- USA300HOU_RS15895
- USA300HOU_RS10690: hypothetical protein [Transcription]
- USA300HOU_RS10695: hypothetical protein
- USA300HOU_RS10700: transcriptional activator RinB
- USA300HOU_RS10705: hypothetical protein
- USA300HOU_RS10710: hypothetical protein
- USA300HOU_RS10715: hypothetical protein
- duT (USA300HOU_RS10720): dUTP pyrophosphatase [Nucleotide transport and metabolism]
- USA300HOU_RS10725: hypothetical protein
- USA300HOU_RS10730: hypothetical protein
- USA300HOU_RS10735: hypothetical protein
- USA300HOU_RS10740: hypothetical protein
- USA300HOU_RS10745: hypothetical protein
- rusA (USA300HOU_RS10750): Holliday junction DNA helicase [Replication, recombination and repair]
- USA300HOU_RS10755: hypothetical protein
- USA300HOU_RS10760: replication protein DnaD [Replication, recombination and repair]
- USA300HOU_RS10765: single-stranded DNA-binding protein [Replication, recombination and repair]
- USA300HOU_RS10770: MBL fold metallo-hydrolase [Function unknown]
- recT (USA300HOU_RS10775): recombinase [Replication, recombination and repair]
- USA300HOU_RS10780: ATPase
- USA300HOU_RS15460: hypothetical protein
- USA300HOU_RS10785: hypothetical protein
- USA300HOU_RS10790: hypothetical protein
- USA300HOU_RS10795: hypothetical protein
- USA300HOU_RS10800: hypothetical protein [Function unknown]
- USA300HOU_RS15910
- USA300HOU_RS10810: oxidoreductase [Transcription]
- USA300HOU_RS10820: hypothetical protein
- yabA (USA300HOU_RS10825): transcriptional regulator [Transcription]

iModulon: Phi-Sa3-1 iModulon
Regulator: Genomic Island 9
Function: Prophages
Category: regulatory
Overlap with the known regulon: precision 84%, recall 35%
